# regulation of RNA polymerase II transcriptional preinitiation complex assembly

Organism: Homo sapiens
Source: miEAA, miRPathDB GO Biological process mature

microRNAs (28):
- hsa-miR-100-5p
- hsa-miR-1185-1-3p
- hsa-miR-1185-2-3p
- hsa-miR-130a-3p
- hsa-miR-130b-3p
- hsa-miR-148a-3p
- hsa-miR-18a-5p
- hsa-miR-200a-3p
- hsa-miR-203a-3p
- hsa-miR-205-5p
- hsa-miR-22-3p
- hsa-miR-29b-3p
- hsa-miR-300
- hsa-miR-301a-3p
- hsa-miR-301b-3p
- hsa-miR-33b-5p
- hsa-miR-3666
- hsa-miR-4295
- hsa-miR-454-3p
- hsa-miR-548ae-3p
- hsa-miR-548ah-3p
- hsa-miR-548aj-3p
- hsa-miR-548am-3p
- hsa-miR-548aq-3p
- hsa-miR-548j-3p
- hsa-miR-548x-3p
- hsa-miR-652-3p
- hsa-miR-9-5p
